# Ing3 (inhibitor of growth family, member 3)

Organism: Mus musculus
Source: RegNetwork

Targets (10):
- Meaf6 (MYST/Esa1-associated factor 6)
- Epc2 (enhancer of polycomb homolog 2)
- Morf4l1 (mortality factor 4 like 1)
- Actl6a (actin-like 6A)
- Tfcp2l1 (transcription factor CP2-like 1)
- Esrrb (estrogen related receptor, beta)
- Kat5 (K(lysine) acetyltransferase 5)
- Ruvbl1 (RuvB-like AAA ATPase 1)
- Yeats4 (YEATS domain containing 4)
- Dmap1 (DNA methyltransferase 1-associated protein 1)
